Organism: Homo sapiens
Source: ChEA3 tissue library, lung
Content: genes co-expressed with the factor in samples of this tissue

Co-expressed genes (300):
KMT2C, BAZ2B, TUT4, BPTF, TET2, MYCBP2, JMJD1C, SETD2, RP11-274B21.1, SPG11, ASH1L, EP300, BLTP1, SMG1P1, CEP350, PRRC2C, GOLGB1, HIVEP2, CHD2, AKAP9, ELK4, DMXL1, BRAF, VPS13D, VPS13B,
NIPBL, DOP1A, XRN1, HERC1, USP34, UBN2, HELZ, TSHZ2, WDFY3, RP11-1023L17.1, ZNF460, SMG1, MTRNR2L11, CH17-472G23.4, TMEM14EP, MED13L, CHD6, CHD9, UTRN, HOOK3, PCNX1, PHC3, REL, KANSL1, RC3H1,
SCAF11, MAP3K2, SETBP1, VPS13C, ZBED6, LPP, NF1, ZBTB37, DICER1, ALMS1, RALGAPA2, NPIPB4, TULP4, ERC1, ANKRD36, ATAD2B, BRWD1, NBPF19, ZNF407, USF3, SETX, MED13, MON2, DGKH, CFLAR,
MAST4, MAML2, UBR3, PRR14L, ZFC3H1, PATJ, ATP11B, ATXN1, SKIL, BMP2K, FNDC3B, PARP14, ARID1B, ATRX, SPEN, HIPK3, ZNF91, NCOA2, CPLANE1, RANBP2, BRD10, KDM7A, UBR2, ATM, MDN1,
AFF4, ZNF292, CCDC186, NBEAL1, PRDM2, BIRC6, PHF3, TMEM131, MTR, WNK1, ATG2B, LCOR, SCAF8, MBD5, SOS1, ZC3H11A, SHPRH, KMT2A, INO80D, RNF169, ACAP2, SYNE1, ITPR2, LATS1, MRTFB,
NRSN1, CDK13, DST, USP24, ZNF236, SZT2, KAT6B, AFF1, MGA, FRYL, HECTD4, SPDYE16, ELF2, KANSL1L, LRRC37A4P, AGO3, REV3L, EEA1, GOLGA4, CLASP1, MTRNR2L1, TNRC6B, BTAF1, NSD3, LRBA,
LYST, NBPF9, ZNF451, CSPG4P12, SNX13, DIAPH2, TRIP11, SNX29, AAK1, PIK3C2A, GCC2, ZNF264, MACF1, HMCN1, ANKRD17, ARHGEF12, RP11-437B10.1, SMCHD1, KDM5A, TUT7, BOD1L1, CRYBG3, PIK3CA, HYDIN2, SESN3,
RICTOR, CCDC144BP, KIF26B, CLASP2, MDM4, TAOK1, DMTF1, PLEKHG1, FGD4, SDK1, RNF213, USP6NL, ZNF621, ANKRD12, ZMYM2, ZFYVE16, TTN, WDR7, BDP1, AKAP13, LRIG2, NR2C2, VPS8, PLEKHA5, RREB1,
SFT2D2, ATF7IP, NSD1, PHIP, PFN1P2, TRPM7, ATXN7, KIF1B, NBPF12, NPIPB5, PDE4DIP, GPATCH2L, HIVEP3, MIA3, SBF2, MAP3K1, SENP6, CREBBP, PLEKHM3, PIKFYVE, NIN, CLOCK, MXRA5, PBRM1, RP11-848G14.5,
NKTR, FBXW7, UBR1, PCM1, DYRK1A, FER, SOS2, SMG1P4, KIAA0825, PPP1R12B, NFAT5, LNPEP, RUFY3, APOL6, KMT2D, MCTP2, MPV17L, ZZEF1, SMC5, TRANK1, NOPCHAP1, AKAP11, TRIP12, VPS13A, KIAA1217,
USP15, NBPF10, ADAM32, DOCK1, ARFGEF1, SMG1P3, DMXL2, TAS2R30, DENND4A, RGPD5, ERCC6, CEP192, SLMAP, ZNF532, NUFIP2, BRWD3, DLG1, ITPR1, ARID2, LRCH3, ZNF782, ZC3H6, ZNF808, RP11-712B9.6, ERCC6L2,
SLC60A2, DTX2P1, TOR1AIP2, CPEB4, BMS1P1, EPC1, CNTRL, CHD1, TIGD1, AP000769.1, RNF217, PGAP1, DDHD1, RUNX1, DIP2C-AS1, ZDHHC21, SMAD2, IL1RAP, COBLL1, CDC42BPA, CCSER1, KIDINS220, NBPF14, AHR, DDX3P1

Transcription factor: HIVEP1 (HIVEP zinc finger 1)
